# E4F1

Organism: Homo sapiens
Source: miEAA, NPInter precursor

microRNAs (4):
hsa-mir-107, hsa-mir-210, hsa-mir-206, hsa-mir-99a
